Phenotype: hindbrain tangential cell migration
Species: Danio rerio
Database: ZFIN single-gene phenotypes, by affected structure or process
Description: The migration of a cell in the hindbrain in which cells move orthogonal to the direction of radial migration.
Identifier: GO:0021934
Parent terms: is a cell migration in hindbrain
Child terms with annotated genes: cerebellar granule cell precursor tangential migration (1)
Aspect: biological process

Genes whose perturbation gives this phenotype (1):
- prickle1b (prickle homolog 1b): (disrupted) WT + MO1-prickle1b + MO2-prickle1b ZDB-PUB-070806-13

Further genes annotated to more specific terms (1):
atoh1c
